Acarus siro: curated Gene Ontology annotations
Source: UniProt-GOA
Evidence codes: IDA direct assay; ISS sequence or structural similarity

alpha-amylase activity (molecular function, GO:0004556)
- B0KZK1 (Alpha-amylase): enables, IDA PMID:22292590

calcium ion binding (molecular function, GO:0005509)
- B0KZK1: enables, ISS

chloride ion binding (molecular function, GO:0031404)
- B0KZK1: enables, ISS
